# negative regulation of keratinocyte proliferation (GO:0010839)

Organism: Mus musculus
Source: miEAA, GO Annotations indirect mature

microRNAs (68):
- mmu-miR-466a-5p
- mmu-miR-541-5p
- mmu-miR-466i-5p
- mmu-miR-470-5p
- mmu-miR-335-3p
- mmu-miR-1950
- mmu-miR-686
- mmu-miR-466p-5p
- mmu-miR-190a-5p
- mmu-miR-17-5p
- mmu-miR-691
- mmu-miR-301b-3p
- mmu-miR-429-3p
- mmu-miR-297c-5p
- mmu-miR-448-5p
- mmu-miR-3064-3p
- mmu-miR-134-5p
- mmu-miR-181a-5p
- mmu-miR-1195
- mmu-miR-337-3p
- mmu-miR-3089-5p
- mmu-miR-9-5p
- mmu-miR-466i-3p
- mmu-miR-129-2-3p
- mmu-miR-343
- mmu-miR-26a-5p
- mmu-miR-129-1-3p
- mmu-miR-466d-5p
- mmu-miR-297a-5p
- mmu-miR-3071-5p
- mmu-miR-324-3p
- mmu-miR-141-3p
- mmu-miR-1187
- mmu-miR-298-5p
- mmu-miR-1930-5p
- mmu-miR-425-5p
- mmu-miR-669f-3p
- mmu-miR-329-3p
- mmu-miR-1198-5p
- mmu-miR-675-3p
- mmu-miR-129-5p
- mmu-miR-122-5p
- mmu-miR-1199-5p
- mmu-miR-200c-3p
- mmu-miR-466e-5p
- mmu-miR-3059-5p
- mmu-miR-511-3p
- mmu-miR-106b-5p
- mmu-miR-494-3p
- mmu-miR-466l-5p
- mmu-miR-758-3p
- mmu-miR-370-3p
- mmu-miR-342-3p
- mmu-miR-146a-5p
- mmu-miR-467f
- mmu-miR-362-3p
- mmu-miR-377-3p
- mmu-miR-466k
- mmu-miR-466f-3p
- mmu-miR-3470b
- mmu-miR-19b-3p
- mmu-miR-15a-5p
- mmu-miR-200b-3p
- mmu-miR-338-3p
- mmu-miR-186-5p
- mmu-miR-297b-5p
- mmu-miR-200a-3p
- mmu-miR-3082-5p
